Organism: Homo sapiens
Source: miEAA, miRTarBase mature

microRNAs (13):
- hsa-miR-190a-5p
- hsa-miR-190b-5p
- hsa-miR-3161
- hsa-miR-3689a-5p
- hsa-miR-3689b-5p
- hsa-miR-3689e
- hsa-miR-3689f
- hsa-miR-4648
- hsa-miR-511-3p
- hsa-miR-574-5p
- hsa-miR-6818-5p
- hsa-miR-6867-5p
- hsa-miR-92b-5p

microRNA set: INVS
